Organism: Mus musculus
Source: Enrichr library MGI Mammalian Phenotype 2017
Set type: genes associated with a phenotype

Genes (110):
Abl1, Ccr9, Arhgef6, Arid4a, Asl, Asxl1, Atg16l2, Atm, Atp11c, Bag3, Bcl11a, Bcl2, Bcl2l11, Birc2, Bmal1, C9orf72, Cacnb4, CCL13, Ccnd3, Chd2, Ccr4, Coro1a, Crebbp, Csf1, Csf1r,
Ctsd, Cyp1a1, Diaph1, Dkc1, Dock2, Dsg3, Ep300, Eps15, Fgf23, Flt3l, Foxn1, Fus, Gadd45a, Gata1, Gfi1, Glb1l2, Gpr65, H2ax, Hax1, Hnrnpd, Htr3a, Id1, Ifngr1, Ikzf3, Il2rg,
Il33, Il7, Il7r, Inpp5d, Irf8, Itga4, Itgae, Itgal, Jak3, Kdelr1, Kiss1r, Klf13, Lbr, Lgals3, Lig4, Lyn, Mdm2, Mefv, Mir142, Mir146, Nckap1l, Ndst3, Nedd9, Nfatc1, Nkx2-3,
Nlk, Nlrp3, Nqo1, Pcgf2, Pik3c2a, Polg, Prkch, Prkdc, Rag1, Rag2, Rgs5, Zfp36, Runx1, Serpinb2, Sfrp1, Sgpl1, Slc19a1, Slc37a4, Slc4a4, Socs1, Sorbs1, Spns2, Ssbp2, St3gal4, Stk4,
Tcf3, Tcirg1, THUMPD3-AS1, Tle4, Tnfrsf13c, Traf2, Twsg1, Vegfa, Was, Zeb1

Set: MP:0005016 decreased lymphocyte cell number
